Organism: Homo sapiens
Source: Harmonizome dataset GeneSigDB Published Gene Signatures
Set type: PubMedID
Association: gene-PubMedID associations by PubMedID of publication reporting gene signature
Measurement: association by data aggregation

Genes (53):
NKTR, DIS3L, SLAMF7, PDS5B, CD2AP, RPLP0, SLC2A1, PGK1, TSPAN3, LAMA2, PDE8A, CRABP2, PSMB1, DNAJC9, HNRNPA2B1, CANX, SMC2, ERCC5, CRYZL1, IGLJ3, CDC37L1, APPL1, TMEM14B, NCOA1, CLPTM1L,
OXA1L, RUNX1T1, SOCS5, USP47, RPS25, ANKRD13C, EIF2AK3, DDX18, STK38, MPG, HECTD1, WDFY2, PPP1R12B, PMEPA1, RBMS1, SERPINB13, SON, UFD1, UGCG, PIK3IP1, TCP1, GREM1, DSP, CTDSP2, API5,
AUH, KRT15, ZNF713

Set: 15721403-Table1
Study: PMID:15721403
Link: http://genesigdb.org/genesigdb/signaturedetail.jsp?signatureId=15721403-Table1
